Organism: Homo sapiens
Source: Gene Ontology annotations
Aspect: cellular component
Evidence codes: IBA biological aspect of ancestor

Genes annotated directly: part of, IBA (4):
LEPROT, LEPROTL1, TMEM50A, TMEM50B

GO term: Vps55/Vps68 complex
A membrane-associated protein complex that is required for a late stage of endosomal transport. In budding yeast, this complex consists of Vps55p and Vps68p proteins.
Identifier: GO:0034424
Parent terms: is a membrane protein complex; part of endosome membrane
